GO term: myosin VI light chain binding
Species: Rattus norvegicus
Database: Gene Ontology annotations
Description: Binding to a light chain of a myosin VI complex.
Identifier: GO:0070856
Parent terms: is a myosin light chain binding; is a myosin VI binding
Aspect: molecular function
Evidence codes: IEA electronic annotation; ISO sequence orthology

Genes annotated directly (1):
- Iqgap3 (IQ motif containing GTPase activating protein 3): enables, IEA; ISO
